Organism: Caenorhabditis elegans
Source: Gene Ontology annotations
Aspect: molecular function
Evidence codes: IBA biological aspect of ancestor; IDA direct assay; IEA electronic annotation; IMP mutant phenotype

Genes annotated directly (5):
- sod-1: enables, IDA PMID:16234242; IMP PMID:19282511; IDA PMID:19542232; IEA; 1 more
- sod-4: enables, IDA PMID:9628580; IEA; IBA
- sod-5: enables, IEA; IBA
- sod-3: enables, IDA PMID:9353332; IEA; IBA
- sod-2: enables, IDA PMID:9353332; IEA; IBA

GO term: superoxide dismutase activity
Catalysis of the reaction: 2 superoxide + 2 H+ = O2 + H2O2.
Identifier: GO:0004784
Synonyms: superoxide:superoxide oxidoreductase activity
Parent terms: is a antioxidant activity; is a oxidoreductase activity, acting on superoxide radicals as acceptor
